GO term: metalloendopeptidase activity involved in amyloid precursor protein catabolic process
Species: Xenopus tropicalis
Database: Gene Ontology annotations
Description: Any metalloendopeptidase activity that is involved in amyloid precursor protein catabolic process.
Identifier: GO:1902945
Synonyms: metalloendopeptidase activity involved in amyloid precursor protein breakdown; metalloendopeptidase activity involved in amyloid precursor protein catabolism; metalloendopeptidase activity involved in amyloid precursor protein degradation; metalloendopeptidase activity involved in APP catabolic process; metalloendopeptidase activity involved in APP catabolism
Parent terms: is a metalloendopeptidase activity
Aspect: molecular function
Evidence codes: IBA biological aspect of ancestor

Genes annotated directly (1):
- adam10 (ADAM metallopeptidase domain 10): enables, IBA
